Regulator: Sfpi1 (Spi-1 proto-oncogene)
Species: Mus musculus
Database: RegNetwork

Targets (77):
Cbfa2t3 Irf4 Ebi3 Ptgs2 Aifm2 Pip Mmp13 Tlr4 Hdac2 Dab2 Il12b Gfi1 Vpreb1b Gypa Tal1 Trim33 Fcgr1 Cd14 Csf2ra Tbp Sin3a Ep300 Arid3a Msr1 Gpd2
Crebbp Camk1d Elane Kat6a Il5ra Hoxa10 Fli1 Tbpl1 Gata1 Bcl2 Pml Jchain Msmb Rara Il12rb1 Enpep Slc11a1 Emx1 Mrc1 Ctsk G6pd2 Smad3 Plau Ly9 Hgf
Met Itgam Cd72 Nono Csf3r Itgb2 Tbpl2 Flii Csf1r Gsc Il4 Runx1 Rb1 Aif1 Id2 Ptprc Ltf Myb Hesx1 Acp5 Hes1 Spi1 Flt3 Runx1t1 Prg3
Fcgr3 Nfkb1
